Organism: Homo sapiens
Source: miEAA, miRTarBase mature

microRNAs (18):
hsa-miR-103b, hsa-miR-122-5p, hsa-miR-143-5p, hsa-miR-154-3p, hsa-miR-183-5p, hsa-miR-215-3p, hsa-miR-3135b, hsa-miR-3652, hsa-miR-4430, hsa-miR-487a-3p, hsa-miR-500b-3p, hsa-miR-504-3p, hsa-miR-5693, hsa-miR-5698, hsa-miR-6499-3p, hsa-miR-6773-3p, hsa-miR-6879-3p, hsa-miR-891a-3p

microRNA set: TDRD1
